Gene set: regulation of miRNA-mediated gene silencing
Species: Homo sapiens
Database: Harmonizome dataset GO Biological Process Annotations 2023
Description: Any process that modulates the rate, frequency, or extent of the downregulation of gene expression through the action of microRNAs (miRNAs), endogenous 21-24 nucleotide small RNAs processed from stem-loop RNA precursors (pre-miRNAs). Once incorporated into a RNA-induced silencing complex (RISC), miRNAs can downregulate gene expression by either of two posttranscriptional mechanisms: mRNA cleavage or translational repression. (Gene Ontology, GO_0060964)
Link: http://amigo.geneontology.org/amigo/term/GO_0060964
Set type: biological process
Association: gene-biological process associations from curated gene annotations
Measurement: association by literature curation

Genes (16):
PPARG FXR1 EIF4G1 DND1 AJUBA FMR1 ELAVL1 LIMD1 TIAL1 DHX9 POU5F1 ZFP36 TRIM71 WTIP PUM2 PUM1
